autosomal dominant intellectual developmental disorder 57
Drosophila melanogaster, Alliance of Genome Resources disease annotations

An autosomal dominant intellectual developmental disorder that has material basis in heterozygous mutation in the TLK2 gene on chromosome 17q23.

Identifier: DOID:0061031
Synonyms: autosomal dominant mental retardation 57; INTELLECTUAL DISABILITY, AUTOSOMAL DOMINANT 57; MRD57
Parent terms: is a autosomal dominant intellectual developmental disorder
Evidence codes: IEA electronic annotation

Associated genes (1):
- Tlk (Tousled-like kinase): implicated via orthology, IEA based on TLK2 (Hsa)
